Organism: Homo sapiens
Source: Harmonizome dataset GO Biological Process Annotations 2015
Set type: biological process

Genes (48):
IL12B BST2 SP100 CCL2 GBP6 SLC11A1 SYNCRIP SNCA HLA-DPA1 ACOD1 CRIPTO CCL5 EDN1 GCH1 ADAMTS13 SLC30A8 DAPK1 GBP5 KYNU IL23R GAPDH WNT5A IL12RB1 NOS2 IFITM1
AQP4 CITED1 UBD CYP27B1 CD58 SEC61A1 IFITM2 CD86 CCL3 DAPK3 AIF1 CALCOCO2 STAR IFITM3 MRC1 RPL13A EPRS1 CIITA ASS1 SLC26A6 CXCL16 NUB1 TLR3

Gene list: response to interferon-gamma
Any process that results in a change in state or activity of a cell or an organism (in terms of movement, secretion, enzyme production, gene expression, etc.) as a result of an interferon-gamma stimulus. Interferon-gamma is also known as type II interferon. (Gene Ontology, GO_0034341)
Link: http://amigo.geneontology.org/amigo/term/GO:0034341
